Relations of Homo sapiens VWA5A in MSigDB transcription factor motif sets, through Pathway Commons

VWA5A has its expression controlled by ETS2; MYOD1; REPIN1; TFAP4; UBP1.